GO term: alpha-amylase activity
Species: Xenopus laevis
Database: Gene Ontology annotations
Description: Catalysis of the endohydrolysis of (1->4)-alpha-D-glucosidic linkages in polysaccharides containing three or more alpha-(1->4)-linked D-glucose units.
Identifier: GO:0004556
Parent terms: is a amylase activity
Aspect: molecular function
Evidence codes: IEA electronic annotation

Genes annotated directly (2):
- amy2b.S (amylase, alpha 2B (pancreatic) S homeolog): enables, IEA
- amy2a.L (amylase, alpha 2A (pancreatic) L homeolog): enables, IEA
